# STK16 (serine/threonine kinase 16)

Organism: Homo sapiens
Source: KEA3, PhosD.All library
Content: substrates predicted by PhosD

Predicted substrates (498):
ABCA1, ABCC1, ABL1, ACLY, ACTN1, AFDN, AIRE, AKT1, ALK, AMFR, ARF1, ARF6, ASCC2, ASCC3, ATG7, ATM, AURKA, AURKB, AXL, BARD1, BAZ1B, BCAR3, BLK, BLNK, BLVRA,
BMI1, BMPR2, BMX, BRAF, BRCA1, BRD7, BTK, BTRC, CALU, CAMKK2, CAPN1, CAPN2, CAPNS1, CBL, CBLB, CBR1, CCAR1, CD38, CDC42, CDK1, CDK16, CDK2, CDK4, CDK7, CDK9,
CDKL2, CETN1, CFTR, CHD3, CHEK2, CHUK, CIAO1, CILK1, CIRBP, COPS2, COPS3, COPS4, CORO1C, CPSF6, CREBBP, CRK, CRKL, CSF1R, CSK, CSNK2A1, CSNK2A2, CTBP1, CTBP2, CUL1, CUL2,
CUL3, CUL4A, CUL5, DAPK1, DCAF7, DCUN1D1, DDB1, DHX15, DNMT3A, DNMT3B, DVL2, DYNC1H1, DYRK1A, DYRK1B, DYRK2, E2F1, E2F3, E2F4, E2F7, EEA1, EED, EEF1B2, EEF1D, EEF2, EEF2K,
EFTUD2, EGFR, EIF2AK2, EIF3E, EIF3G, EIF3I, EIF3K, EIF3M, EIF5B, ELAVL1, ELF4, ELK1, ELK3, ELK4, EP300, EPHA2, EPHA4, EPHA8, EPHB1, ERBB2, ERBB4, ERF, ERG, ETS1, EWSR1,
FASN, FBXW4, FES, FGD6, FGFR2, FGR, FLG, FLI1, FLT1, FLT3, FOXO1, FOXO3, FOXP1, FOXP2, FYN, GAPDH, GNB1, GPN1, GPS1, GRAP2, GRB10, GRB2, GRB7, GRK2, GRK5,
GRWD1, GSK3A, GSK3B, GTF2E1, GTF2F1, H1-1, H1-10, H1-2, HCK, HDAC6, HNRNPA0, HNRNPA1, HNRNPA2B1, HNRNPA3, HNRNPAB, HNRNPC, HNRNPD, HNRNPDL, HNRNPF, HNRNPH1, HNRNPH2, HNRNPL, HNRNPLL, HNRNPM, HNRNPR,
HRAS, HSD11B2, HSF1, HSF4, HTATSF1, IGF1R, IKBKE, ING3, INPP5D, INPPL1, INSR, IRF1, IRF2, IRF3, IRF5, IRF6, IRF7, IRF8, ITK, ITSN1, ITSN2, JADE1, JAK1, JAK2, KAT2A,
KAT2B, KDM1A, KDR, KIT, KMT2A, KRAS, KSR1, KSR2, LCK, LCP1, LCP2, LIMK1, LLGL1, LRRK2, LTK, LYN, MAP2K1, MAP2K2, MAP2K4, MAP3K1, MAP3K10, MAP3K11, MAP3K14, MAP3K3, MAP3K7,
MAP3K8, MAPK1, MAPK12, MAPK14, MAPK3, MAPK6, MAPK8, MAPK9, MAPKAPK2, MAPKAPK5, MATR3, MCM7, MCRS1, MEF2D, MELK, MET, METAP2, MID1, MKNK1, MKNK2, MST1R, MTOR, MYL12A, MYL6, NAV1,
NCK1, NCK2, NEK2, NEK6, NEK9, NELFE, NIN, NPM1, NPM3, NSD2, NTPCR, NTRK1, NTRK3, NUCLEOLIN, NXF1, ORC4, OTUD7A, PA2G4, PABPC1, PAK2, PAK4, PAN2, PASK, PAX3, PCGF2,
PDGFRA, PDGFRB, PDPK1, PHF23, PIAS4, PIK3C3, PIK3CA, PIK3CB, PIK3R1, PIK3R2, PLCB1, PLCG1, PLK1, PLK3, PLS3, PML, PPIL4, PPP1R8, PPP2R2B, PRKACA, PRKACB, PRKACG, PRKCA, PRKCD, PRKCE,
PRKCH, PRKCI, PRKCQ, PRKCZ, PRKDC, PSMA1, PSMA2, PSMA3, PSMA4, PSMA5, PSMA6, PSMA7, PSMC1, PSMC3, PSMC4, PSMC5, PSMD12, PSMD6, PTBP1, PTK2, PTK2B, PTPN11, PTPN6, RAB11A, RAB14,
RAB1B, RAB2A, RAB35, RAB5C, RAB6A, RAB7A, RACK1, RAD23A, RADIL, RAF1, RALA, RALYL, RAN, RAP1A, RAP1B, RAPGEF3, RAPGEF4, RASA1, RASGRP1, RASGRP3, RASIP1, RBBP4, RBBP5, RBBP7, RBM48,
RBM8A, RBPMS, RBPMS2, RBX1, RET, RFC4, RFC5, RHEB, RHOA, RHOC, RIGI, RIOK3, RIPK2, RIPK3, RIT1, RNF111, RNF139, RNF141, RNF181, RNF185, RNF2, RNF7, ROCK2, RPA2, RPL23A,
RPS6KA1, RPS6KA2, RPS6KA3, RPS6KA4, RPS6KB1, RPTOR, RRAD, RUVBL1, RUVBL2, RYK, RYR1, RYR2, S100A10, S100A11, SAFB, SEC22B, SF3B6, SFPQ, SGK1, SH2B2, SH2D1A, SH2D3C, SH3BP2, SHC1, SIK1,
SLA, SLA2, SMAD1, SMAD2, SMAD3, SMAD4, SMAD6, SMAD7, SMARCA2, SMARCA4, SMARCAD1, SMARCC1, SMG1, SNRK, SNRNP200, SNRNP70, SOCS1, SPEN, SPG7, SPTA1, SPTAN1, SQSTM1, SRC, SREK1, SRF,
SRI, SRSF1, SRSF7, SSB, STAP1, STAP2, STAT1, STAT3, STAT4, STAT5A, STAT5B, STAT6, STK11, STK16, STK33, STK38, STUB1, SUPT6H, SYK, TAF3, TARDBP, TBK1, TBL1X, TEK, TGFBR1,
TIAL1, TLE1, TMEM63A, TNIK, TNS4, TOPORS, TRAF2, TRAF3, TRAF4, TRAF6, TRIM15, TRIM21, TRIM24, TRIM28, TRIM33, TRIM63, TRIM8, TRRAP, TYK2, UBASH3A, UBASH3B, UBE2K, UBQLN2, UBXN7, UHRF1,
USP20, USP33, USP49, UTRN, VAMP2, VAMP8, VAV1, VAV2, VCP, VHL, VRK1, VRK2, VRK3, WDCP, WDR26, WDR77, WDR83, WRAP73, XIAP, YES1, ZAP70, ZBP1, ZNF106
